Organism: Drosophila melanogaster
Source: FlyEnrichr library GO Biological Process 2018
Set type: genes annotated to a Gene Ontology biological process

Genes (15):
put, stumps, dmt, Mkp3, bnl, pnt, sgl, btl, grh, csw, Gyc76C, rib, Ras85D, Raf, apt

Set: primary branching, open tracheal system (GO:0007428)
